Disease: spermatogenic failure 32
Species: Rattus norvegicus
Database: Alliance of Genome Resources disease annotations
Description: A spermatogenic failure characterized by nonobstructive azoospermia, absence of spermatogenic cells and a Sertoli cell-only phenotype in testes that has material basis in heterozygous mutation in the SOHLH1 gene on chromosome 9q34.3.
Identifier: DOID:0111925
Synonyms: SPGF32
Parent terms: is a autosomal dominant disease; is a spermatogenic failure
Evidence codes: IEA electronic annotation

Associated genes (1):
- Sohlh1 (spermatogenesis and oogenesis specific basic helix-loop-helix 1): implicated via orthology, IEA based on SOHLH1 (Hsa)
